Relations of Homo sapiens ATP6V0D2 in curated interaction databases, through Pathway Commons

ATP6V0D2 interacts with ABITRAM (BioGRID) [PMID 33961781]; ADRM1 (BioGRID) [PMID 19818731]; AGO3 (IntAct/BioGRID) [PMID 21988832]; AMOT (BioGRID) [PMID 33961781]; ARID5A (IntAct/BioGRID) [PMID 32296183]; ATP6AP1 (BioGRID) [PMID 33961781]; ATP6AP2 (IntAct/BioGRID) [PMID 26186194, 28514442, 33961781]; ATP6V0A1 (IntAct/BioGRID) [PMID 28514442, 33961781]; ATP6V0A2 (IntAct/BioGRID) [PMID 28514442, 33961781]; ATP6V0A4 (BioGRID) [PMID 33961781]; ATP6V0C (IntAct/BioGRID) [PMID 28514442, 33961781]; ATP6V0D1 (IntAct/BioGRID) [PMID 28514442, 33961781]; ATP6V1B1 (BioGRID) [PMID 26186194, 33961781]; ATP6V1B2 (BioGRID) [PMID 33961781]; ATP6V1F (BioGRID) [PMID 33961781]; ATP6V1G2 (BioGRID) [PMID 33961781]; BLK (BioGRID) [PMID 33961781]; CCDC115 (IntAct/BioGRID) [PMID 28514442, 33961781]; CDCA3 (BioGRID) [PMID 33961781]; CENPP (IntAct/BioGRID) [PMID 32296183]; CERS2 (BioGRID) [PMID 33961781]; COX11 (BioGRID) [PMID 33961781]; CRX (IntAct/BioGRID) [PMID 32296183]; FKBP15 (IntAct/BioGRID) [PMID 28514442, 33961781]; GPRC5D (BioGRID) [PMID 33961781].
ATP6V0D2 interacts with IKZF3 (IntAct/BioGRID) [PMID 32296183]; INCA1 (IntAct/BioGRID) [PMID 32296183]; KIAA2013 (IntAct/BioGRID) [PMID 28514442, 33961781]; LAMTOR1 (BioGRID) [PMID 36476874]; LGALS1 (BioGRID) [PMID 33961781]; MAPT (IntAct) [PMID 26402096]; MEOX2 (BioGRID) [PMID 32296183]; MIP (BioGRID) [PMID 33961781]; MTUS2 (BioGRID) [PMID 33961781]; NDUFB8 (IntAct/BioGRID) [PMID 21988832]; NICN1 (IntAct/BioGRID) [PMID 32296183]; PAX6 (IntAct/BioGRID) [PMID 32296183]; PHF12 (IntAct/BioGRID) [PMID 32296183]; PLPP4 (BioGRID) [PMID 33961781]; POMC (IntAct/BioGRID) [PMID 32296183]; RBM15B (IntAct/BioGRID) [PMID 21988832]; REL (IntAct/BioGRID) [PMID 32296183]; RIBC1 (IntAct/BioGRID) [PMID 32296183]; RPS3 (IntAct/BioGRID) [PMID 21988832]; RUSC1 (IntAct/BioGRID) [PMID 32296183]; SEPTIN2 (IntAct/BioGRID) [PMID 32296183]; SERINC2 (BioGRID) [PMID 33961781]; SLC14A1 (BioGRID) [PMID 33961781]; SLC2A1 (BioGRID) [PMID 33961781]; SLC34A2 (BioGRID) [PMID 33961781].
ATP6V0D2 interacts with SLC6A1 (BioGRID) [PMID 33961781]; TCIRG1 (IntAct/BioGRID) [PMID 28514442, 33961781]; TMEM185A (BioGRID) [PMID 26186194, 33961781]; TMEM199 (IntAct/BioGRID) [PMID 28514442, 33961781]; TMEM53 (BioGRID) [PMID 33961781]; VMA21 (IntAct/BioGRID) [PMID 28514442, 33961781]; YES1 (BioGRID) [PMID 33961781]; ZNF474 (IntAct/BioGRID) [PMID 32296183].